# TERF1

Organism: Homo sapiens
Source: miEAA, miRTarBase mature

microRNAs (52):
hsa-miR-30b-3p hsa-miR-612 hsa-miR-7106-5p hsa-miR-6506-3p hsa-miR-3664-5p hsa-miR-155-5p hsa-miR-508-5p hsa-miR-6888-3p hsa-miR-377-5p hsa-miR-3160-3p hsa-miR-766-3p hsa-miR-346 hsa-miR-3192-5p hsa-miR-196a-3p hsa-miR-6799-5p hsa-miR-3120-5p hsa-miR-6511a-5p hsa-miR-6720-5p hsa-miR-1827 hsa-miR-6860 hsa-miR-558 hsa-miR-3689b-3p hsa-miR-490-3p hsa-miR-6849-3p hsa-miR-1285-3p
hsa-miR-1910-3p hsa-miR-2467-3p hsa-let-7e-5p hsa-miR-7851-3p hsa-miR-6780a-5p hsa-miR-6512-3p hsa-miR-6086 hsa-miR-4728-5p hsa-miR-3612 hsa-miR-6883-5p hsa-miR-6499-3p hsa-miR-6785-5p hsa-miR-4257 hsa-miR-3187-5p hsa-miR-661 hsa-miR-939-3p hsa-miR-4487 hsa-miR-3689a-3p hsa-miR-455-3p hsa-miR-650 hsa-miR-6516-5p hsa-miR-6128 hsa-miR-1273h-5p hsa-miR-5189-5p hsa-miR-6779-5p
hsa-miR-149-3p hsa-miR-3689c
